Organism: Homo sapiens
Source: ChEA3, GTEx co-expression library
Content: the 300 genes whose expression follows the factor's most closely across GTEx samples

Co-expressed genes (300):
ELF1 WASHC4 MAML2 CREB1 IQGAP1 CTDSPL2 NCK1 BNIP2 SCAF8 TENT2 STAG1 GABPA SNTB2 CWC22 MCM9 RAP1B NIPBL FAM91A1 SWAP70 MAP3K2 PRKAA1 ATXN3 PIN1 ZNF654 MBD2
TUSC2 PKN2 ROGDI EVI5L ZNF136 PHC3 SEC24B DENND4C BTRC WDFY1 MCMBP MIER1 NF2 CDIP1 RABL6 IFI16 TAF2 SMAD5 ACAP2 ARNT SCAF11 PHF3 LSM8 LEPROT STAG2
DYNLL2 PTPA XRN1 PML ELK3 TRIM38 UTRN PDGFRB SP100 NPAT FN3K AQR PPIL4 NUP160 FBXL3 PRRX1 TANK ARFIP1 CMC2 UBE2M RBM27 SGTA CCDC106 PPP1R3F ERI3
NDUFB8 PRPF40A MED13L PTPN12 RBMS1 KMT2E SMARCE1 ABHD8 PBRM1 MLST8 NFAT5 ATPAF1 CYBRD1 NFS1 NUP54 MAPRE3 ZER1 ZMYM5 ZNF845 EBF1 ZNF148 UHRF2 TBC1D2B APOO ZNF791
PIK3CA RBPJ RBM7 NR4A2 MLF2 POLR2I CALHM2 SNX2 PIBF1 ATP11C PTGES2 NAP1L4 LATS1 ZFP36L2 AMIGO1 ARID4A TGFBR2 SRSF3 DSE DPYD DEK RPS6KL1 CREBRF PPP2R1A VPS13B
FCHO2 TAF1 PICALM JAK1 EPS8 MIS18BP1 MAP6 SERP2 MOB1A RNF208 SIRT3 SNRNP25 TRIM4 ACBD3 TMEM43 ZNF428 BLOC1S5 C6orf136 ZNF800 SLC25A24 PGBD5 MRE11 DCTN1 SMNDC1 REEP2
RHOA SNHG33 SP1 CHD9 REST PINK1 FOXRED1 KLF6 MYLIP SMAD2 AEBP2 SNU13 DDA1 ARHGAP29 NOTCH2 ERICH1 ATP5MJ KAT6A ATP6V0E2 SPATA2 NDUFA3 CDC73 DENND6A CDK12 LAGE3
ATP6V0A1 RNFT2 DHX15 GNAO1 DESI1 ATAD2B NGRN RIMKLA FZD6 EEA1 TSPYL1 MED30 ARV1 MPP2 GNG12 RBM43 HPS3 CTTNBP2NL HDAC11 CGGBP1 PHIP EVC2 SDE2 ADPRM FHIP2A
HSPBP1 ANTKMT WBP2 NUDCD3 ATP5IF1 DPYSL4 ATP6V1D MYOF KIF1A ZFP36L1 NR3C1 TTBK1 MRPL28 TMEM35B PGGT1B WSB2 PODXL2 MEGF8 SPOPL MOAP1 PRDX2 LRIG3 SNAP47 INSYN1 MANEAL
STOML1 MKKS PARD6A NCAM1 CFAP97 MARCHF7 KIF21A NRSN2 PTAR1 DNAJC5 CLEC2B XPC MAPT SLIT3 SCAMP5 FRMD5 ETS1 BRSK1 UROS SLC30A6 RNF169 LSM14A SEC11A LYST LCMT1
CKB ZNF217 TCEAL5 GPI TXNL4A NUP153 MDFIC LRRC70 PPP4R3A BTN2A3P MORN4 CAMTA1 ASTN1 HAGH ATP13A2 NDUFA8 NDUFA13 MORC3 NDUFS3 GON4L ADORA1 C3orf18 L3MBTL2 SLC10A7 NYAP1
BCLAF1 FNDC3B BICRAL ATF7 COMMD2 COX4I1 RNF111 MMP14 ATP1A3 EBLN2 FAM76B POGLUT3 MYSM1 MPI DOCK11 APBB1 SLFN12 CSNK1G3 SYNE3 STK3 PHYHIPL SNPH ZNF699 TCEAL2 FIZ1

Transcription factor: SP3 (Sp3 transcription factor)
